Relations of Homo sapiens C4orf17 in curated interaction databases, through Pathway Commons

C4orf17 interacts with ABI2 (IntAct/BioGRID) [PMID 32296183]; CCN2 (BioGRID) [PMID 33961781]; CHD3 (IntAct/BioGRID/HPRD) [PMID 16169070]; COPS6 (IntAct/BioGRID/HPRD) [PMID 16169070]; CRK (IntAct/BioGRID) [PMID 25814554]; GRN (IntAct/BioGRID) [PMID 32296183]; HOMER3 (IntAct/BioGRID) [PMID 32296183]; KDM1A (IntAct/BioGRID) [PMID 23455924]; LONRF1 (IntAct/BioGRID) [PMID 32296183]; NCK2 (IntAct/BioGRID) [PMID 32296183]; PRMT1 (IntAct/BioGRID) [PMID 23455924]; SH3GL3 (IntAct/BioGRID/HPRD) [PMID 16169070]; SUV39H1 (IntAct/BioGRID) [PMID 23455924]; TUBA4A (IntAct/BioGRID/HPRD) [PMID 16169070]; ZNF417 (IntAct/BioGRID) [PMID 32296183].